Organism: Mus musculus
Source: miEAA, miRPathDB GO Biological process mature

microRNAs (6):
mmu-miR-148a-3p, mmu-miR-148b-3p, mmu-miR-152-3p, mmu-miR-1960, mmu-miR-378a-3p, mmu-miR-509-5p

microRNA set: natural killer cell tolerance induction
